desmosome
Bos taurus, Gene Ontology annotations

A cell-cell junction in which: on the cytoplasmic surface of each interacting plasma membrane is a dense plaque composed of a mixture of intracellular anchor proteins; a bundle of keratin intermediate filaments is attached to the surface of each plaque; transmembrane adhesion proteins of the cadherin family bind to the plaques and interact through their extracellular domains to hold the adjacent membranes together by a Ca2+-dependent mechanism.

Identifier: GO:0030057
Synonyms: macula adherens; spot desmosome
Parent terms: is a cell-cell junction
Child terms with annotated genes: outer dense plaque of desmosome (1); inner dense plaque of desmosome (1)
Aspect: cellular component
Evidence codes: IBA biological aspect of ancestor; IDA direct assay; IEA electronic annotation; ISS sequence or structural similarity

Genes annotated directly (8):
- DSG3 (desmoglein 3): is active in, IBA | located in, IEA
- DSG4 (desmoglein 4): is active in, IBA | located in, IEA
- PKP1 (plakophilin 1): located in, IEA; ISS
- DSG1 (desmoglein 1): is active in, IBA | located in, IDA PMID:8188687; IEA
- CDH1 (cadherin 1): located in, IEA; ISS
- DSC3 (desmocollin 3): is active in, IBA | located in, IEA
- JUP (junction plakoglobin): located in, IDA PMID:3530498; IDA PMID:8188687; IEA
- DSC2 (desmocollin 2): located in, IEA | is active in, IBA

Genes annotated directly: located in, IEA (11):
CDH4 DSC1 DSG2 DSP EVPL KAZN KLHL24 LOC101906045 PKP2 PNN PPL

Genes annotated directly: located in, ISS; IEA (4):
- B4GALT1 (beta-1,4-galactosyltransferase 1)
- CDH2 (cadherin 2)
- PKP3 (plakophilin 3)
- PKP4 (plakophilin 4)

Further genes annotated to more specific terms (1):
ACTN1
